# positive regulation of mononuclear cell proliferation (GO:0032946)

Organism: Mus musculus
Source: miEAA, GO Annotations indirect mature

microRNAs (16):
mmu-miR-129-5p, mmu-miR-15a-5p, mmu-miR-1958, mmu-miR-30a-5p, mmu-miR-30b-5p, mmu-miR-30c-5p, mmu-miR-30d-5p, mmu-miR-30e-5p, mmu-miR-3108-5p, mmu-miR-384-5p, mmu-miR-465a-3p, mmu-miR-465b-3p, mmu-miR-465c-3p, mmu-miR-504-5p, mmu-miR-743a-3p, mmu-miR-743b-3p
